mating behavior
Xenopus laevis, Gene Ontology annotations

The behavioral interactions between organisms for the purpose of mating, or sexual reproduction resulting in the formation of zygotes.

Identifier: GO:0007617
Synonyms: mating behaviour
Parent terms: is a reproductive behavior
Aspect: biological process
Evidence codes: ISS sequence or structural similarity

Genes annotated directly (1):
- app.L (amyloid beta precursor protein L homeolog): acts upstream of or within, ISS
